GO term: (3S)-3-hydroxyacyl-CoA dehydrogenase (NAD+) activity
Species: Pseudomonas aeruginosa PAO1
Database: Gene Ontology annotations
Description: Catalysis of the reaction: a (3S)-3-hydroxyacyl-CoA + NAD+ = a 3-oxoacyl-CoA + NADH + H+.
Identifier: GO:0003857
Parent terms: is a oxidoreductase activity, acting on the CH-OH group of donors, NAD or NADP as acceptor
Child terms with annotated genes: long-chain (3S)-3-hydroxyacyl-CoA dehydrogenase (NAD+) activity (2)
Aspect: molecular function
Evidence codes: IBA biological aspect of ancestor; IEA electronic annotation

Genes annotated directly (4):
- fadB: enables, IEA
- PA1023 (short-chain dehydrogenase): enables, IBA
- PA1737 (3-hydroxyacyl-CoA dehydrogenase): enables, IEA
- PA3427 (short-chain dehydrogenase): enables, IBA
